# DNA ligase (ATP) activity

Organism: Caenorhabditis elegans
Source: Gene Ontology annotations
Aspect: molecular function
Evidence codes: IBA biological aspect of ancestor; IEA electronic annotation

Catalysis of the reaction: ATP + deoxyribonucleotide(n) + deoxyribonucleotide(m) = AMP + diphosphate + deoxyribonucleotide(n+m).

Genes annotated directly (5):
- lig-4 (DNA ligase IV): enables, IEA; IBA
- K07C5.3 (PARP-type domain-containing protein): enables, IEA; IBA
- lig-1 (DNA ligase 1): enables, IEA; IBA
- F23F1.5 (Snurportin-1): enables, IEA
- Y73B6BL.14 (DNA ligase ATP-dependent N-terminal domain-containing protein): enables, IEA

Identifier: GO:0003910
Parent terms: is a DNA ligase activity
